Gene list: spinal stenosis
Species: Homo sapiens
Database: Harmonizome dataset DISEASES Text-mining Gene-Disease Association Evidence Scores
Description: A bone deterioration disease that has_material_basis_in bony spurs, disc degeneration, or thickened ligaments which results_in narrowing located_in spinal cord. (Human Disease Ontology, DOID_6725)
Set type: disease
Association: gene-disease associations from automated text-mining of biomedical literature
Measurement: association by text-mining

Genes (87):
LSS, COL6A1, CCDC34, NDUFA2, BMP7, TSSK4, KLK8, CALCA, NFYC, DCD, TRIM68, PSMD13, TMTC1, ACAN, COL9A2, HSF4, VAT1, IVD, C1orf167, LAX1, IDS, PIAS2, MAPK1IP1L, ARSD, GALNS,
AMIGO2, ADGRL4, COL9A3, CD2BP2, BMP2, ARSL, COL9A1, FBXW2, KMO, POMP, LSR, HTRA1, MIA, CRP, DST, COL11A2P1, COL11A2, THBS2, GHR, FGF9, BBS4, PPARGC1B, BBC3, HMGA2, TRPC3,
COL11A1, SHOX, ALPG, ALPP, ALPL, BGLAP, MMP3, TSKU, AMY2A, LARGE1, OR10K1, MARK3, MARK2, SP7, CALCR, TBX1, ECE1, FTH1, SLC35B2, FGFR3, CHI3L1, TIMP2, IDUA, DNASE1, TNFRSF1B,
EPHA4, SIRT2, TGFB1, NDUFA5, NDUFS4, GPANK1, ASPSCR1, CREM, CNTF, GOLPH3, PGRMC1, CYREN
